# C15orf39

Organism: Homo sapiens
Source: miEAA, NPInter mature

microRNAs (37):
hsa-miR-466 hsa-miR-4500 hsa-miR-922 hsa-miR-363-3p hsa-miR-2117 hsa-miR-4291 hsa-miR-10b-3p hsa-miR-4458 hsa-miR-302c-3p hsa-miR-4257 hsa-miR-125a-3p hsa-miR-603 hsa-miR-1825 hsa-miR-134-5p hsa-miR-3128 hsa-miR-505-3p hsa-miR-1284 hsa-miR-2116-3p hsa-miR-10a-3p hsa-miR-4273 hsa-miR-548v hsa-miR-3154 hsa-miR-760 hsa-miR-183-3p hsa-miR-3118
hsa-miR-1294 hsa-miR-98-5p hsa-miR-125b-5p hsa-miR-2110 hsa-miR-552-3p hsa-miR-1184 hsa-miR-24-2-5p hsa-miR-593-3p hsa-miR-3132 hsa-miR-3202 hsa-miR-1226-3p hsa-miR-298
